intestinal stem cell homeostasis (GO:0036335)
Drosophila melanogaster, FlyEnrichr library GO Biological Process 2018

Set type: genes annotated to a Gene Ontology biological process

Genes (29):
Xbp1, Madm, esg, Atac2, InR, hep, Pvr, Hsc70-3, pie, Cat, SERCA, bun, Sara, Src42A, GATAe, Ras85D, N, Gtpx, Pi3K92E, sip3, upd3, Tsc1, rk, H, cnc,
brm, Burs, upd1, Tao
